# abnormality of the distal phalanges of the toes

Organism: Homo sapiens
Source: Harmonizome dataset HPO Gene-Disease Associations
Set type: phenotype
Association: gene-phenotype associations by mapping disease genes to disease phenotypes
Measurement: association by data aggregation

Genes (10):
CANT1, FIG4, HOXD13, LMNA, NOG, NOTCH2, RIPK4, ROR2, TRPV4, ZMPSTE24

Link: http://compbio.charite.de/hpoweb/showterm?id=HP:0010182
